PPP1R15B
Homo sapiens, miEAA, miRTarBase mature

microRNAs (167):
hsa-let-7a-5p, hsa-let-7b-5p, hsa-let-7c-5p, hsa-let-7d-5p, hsa-let-7e-5p, hsa-let-7f-5p, hsa-let-7g-5p, hsa-let-7i-5p, hsa-miR-101-3p, hsa-miR-106a-5p, hsa-miR-106b-5p, hsa-miR-10a-5p, hsa-miR-10b-5p, hsa-miR-1207-5p, hsa-miR-1266-5p, hsa-miR-1267, hsa-miR-1271-3p, hsa-miR-1276, hsa-miR-1277-5p, hsa-miR-1297, hsa-miR-130a-3p, hsa-miR-130b-3p, hsa-miR-141-3p, hsa-miR-142-3p, hsa-miR-1468-3p,
hsa-miR-17-5p, hsa-miR-1827, hsa-miR-186-5p, hsa-miR-194-3p, hsa-miR-196a-5p, hsa-miR-196b-5p, hsa-miR-19a-3p, hsa-miR-19b-3p, hsa-miR-200a-3p, hsa-miR-202-3p, hsa-miR-2052, hsa-miR-20a-5p, hsa-miR-20b-3p, hsa-miR-20b-5p, hsa-miR-221-3p, hsa-miR-26a-5p, hsa-miR-26b-5p, hsa-miR-29b-1-5p, hsa-miR-301a-3p, hsa-miR-301b-3p, hsa-miR-30a-5p, hsa-miR-30b-5p, hsa-miR-30c-5p, hsa-miR-30d-5p, hsa-miR-30e-5p,
hsa-miR-3122, hsa-miR-3137, hsa-miR-3145-3p, hsa-miR-3146, hsa-miR-3153, hsa-miR-3185, hsa-miR-32-3p, hsa-miR-329-5p, hsa-miR-3609, hsa-miR-3660, hsa-miR-3662, hsa-miR-3664-3p, hsa-miR-3665, hsa-miR-3666, hsa-miR-367-5p, hsa-miR-376a-2-5p, hsa-miR-378a-5p, hsa-miR-3913-5p, hsa-miR-3927-3p, hsa-miR-3929, hsa-miR-410-3p, hsa-miR-425-5p, hsa-miR-4280, hsa-miR-4295, hsa-miR-4458,
hsa-miR-4465, hsa-miR-4478, hsa-miR-4500, hsa-miR-450a-1-3p, hsa-miR-450b-3p, hsa-miR-4518, hsa-miR-4526, hsa-miR-454-3p, hsa-miR-4645-3p, hsa-miR-4649-3p, hsa-miR-4652-3p, hsa-miR-4654, hsa-miR-4663, hsa-miR-4668-3p, hsa-miR-4679, hsa-miR-4698, hsa-miR-4713-3p, hsa-miR-4722-5p, hsa-miR-4736, hsa-miR-4743-3p, hsa-miR-4763-3p, hsa-miR-4768-3p, hsa-miR-4769-5p, hsa-miR-4786-3p, hsa-miR-485-5p,
hsa-miR-488-3p, hsa-miR-498-5p, hsa-miR-5011-5p, hsa-miR-508-3p, hsa-miR-510-3p, hsa-miR-512-3p, hsa-miR-513c-5p, hsa-miR-514b-5p, hsa-miR-519a-3p, hsa-miR-519b-3p, hsa-miR-519c-3p, hsa-miR-519d-3p, hsa-miR-526b-3p, hsa-miR-542-3p, hsa-miR-548ah-5p, hsa-miR-548aj-5p, hsa-miR-548av-3p, hsa-miR-548aw, hsa-miR-548az-5p, hsa-miR-548f-5p, hsa-miR-548g-3p, hsa-miR-548g-5p, hsa-miR-548n, hsa-miR-548t-5p, hsa-miR-548x-5p,
hsa-miR-549a-3p, hsa-miR-550a-3-5p, hsa-miR-550a-5p, hsa-miR-5690, hsa-miR-582-5p, hsa-miR-590-3p, hsa-miR-6074, hsa-miR-615-3p, hsa-miR-621, hsa-miR-638, hsa-miR-643, hsa-miR-6513-5p, hsa-miR-6514-3p, hsa-miR-652-5p, hsa-miR-664a-3p, hsa-miR-665, hsa-miR-6732-3p, hsa-miR-6733-5p, hsa-miR-6739-5p, hsa-miR-6746-5p, hsa-miR-675-3p, hsa-miR-6757-3p, hsa-miR-6771-5p, hsa-miR-6800-3p, hsa-miR-6807-5p,
hsa-miR-6808-5p, hsa-miR-6811-3p, hsa-miR-6831-5p, hsa-miR-6884-5p, hsa-miR-6893-5p, hsa-miR-7150, hsa-miR-7160-5p, hsa-miR-764, hsa-miR-769-3p, hsa-miR-7977, hsa-miR-802, hsa-miR-8077, hsa-miR-887-5p, hsa-miR-93-5p, hsa-miR-940, hsa-miR-944, hsa-miR-98-5p
